Organism: Homo sapiens
Source: Harmonizome dataset DGIdb Drug Targets 2026
Set type: drug
Association: protein-drug associations by data aggregation and curation
Measurement: association by data aggregation

Genes (17):
- HTR3D (5-hydroxytryptamine receptor 3D)
- HTR3E (5-hydroxytryptamine receptor 3E)
- HTR3C (5-hydroxytryptamine receptor 3C)
- HTR3B (5-hydroxytryptamine receptor 3B)
- HTR5A (5-hydroxytryptamine receptor 5A)
- HTR1F (5-hydroxytryptamine receptor 1F)
- HTR3A (5-hydroxytryptamine receptor 3A)
- HTR1E (5-hydroxytryptamine receptor 1E)
- HTR4 (5-hydroxytryptamine receptor 4)
- HTR6 (5-hydroxytryptamine receptor 6)
- HTR7 (5-hydroxytryptamine receptor 7)
- HTR1D (5-hydroxytryptamine receptor 1D)
- HTR1B (5-hydroxytryptamine receptor 1B)
- HTR2B (5-hydroxytryptamine receptor 2B)
- HTR2C (5-hydroxytryptamine receptor 2C)
- HTR1A (5-hydroxytryptamine receptor 1A)
- HTR2A (5-hydroxytryptamine receptor 2A)

Gene list: ZIMELDINE HYDROCHLORIDE
Link: https://dgidb.org/results?searchType=drug&searchTerms=ZIMELDINE HYDROCHLORIDE
